Organism: Homo sapiens
Source: miEAA, GO Annotations indirect mature

microRNAs (10):
- hsa-miR-185-5p
- hsa-miR-195-5p
- hsa-miR-3194-5p
- hsa-miR-335-5p
- hsa-miR-3922-5p
- hsa-miR-4676-5p
- hsa-miR-4753-5p
- hsa-miR-575
- hsa-miR-6858-3p
- hsa-miR-9-5p

microRNA set: negative regulation of muscle cell apoptotic process (GO:0010656)
